# progressive bulbar palsy

Organism: Homo sapiens
Source: Rat Genome Database disease ontology annotations
Evidence codes: EXP inferred from experiment; IAGP association of genotype and phenotype

A motor neuron disease marked by progressive weakness of the muscles innervated by cranial nerves of the lower brain stem. Clinical manifestations include dysarthria, dysphagia, facial weakness, tongue weakness, and fasciculations of the tongue and facial muscles. The adult form of the disease is marked initially by bulbar weakness which progresses to involve motor neurons throughout the neuroaxis. Eventually this condition may become indistinguishable from AMYOTROPHIC LATERAL SCLEROSIS. Fazio-Londe syndrome is an inherited form of this illness which occurs in children and young adults. (Adams et al., Principles of Neurology, 6th ed, p1091; Brain 1992 Dec;115(Pt 6):1889-1900)

Genes annotated directly (7):
- CACNA1A (calcium voltage-gated channel subunit alpha1 A): IAGP from ClinVar PMID:10371528
- UNC13A (unc-13 homolog A): IAGP from ClinVar PMID:25741868
- MECP2 (methyl-CpG binding protein 2): IAGP from ClinVar PMID:25741868; IAGP from ClinVar PMID:32581362
- SCN8A (sodium voltage-gated channel alpha subunit 8): IAGP from ClinVar PMID:27900360
- ATP13A2 (ATPase cation transporting 13A2): IAGP from ClinVar
- CNTNAP1 (contactin associated protein 1): IAGP from ClinVar PMID:25741868
- SLC52A3 (solute carrier family 52 member 3): EXP from CTD

Further genes annotated to more specific terms (4):
- LINC01409 (long independently transcribed non-coding RNA 1409)
- PEX6 (peroxisomal biogenesis factor 6)
- SLC52A2 (solute carrier family 52 member 2)
- TMTC4 (transmembrane O-mannosyltransferase targeting cadherins 4)

Identifier: DOID:681
Synonyms: bulbar palsies; Bulbar Palsy; bulbar paralyses; Bulbar Paralysis; progressive bulbar palsies
Parent terms: is a motor neuron disease
Child terms with annotated genes: Brown-Vialetto-Van Laere syndrome (4); Fazio-Londe disease (1); Worster-Drought Syndrome (1)
